ARMS2 (Homo sapiens): relations recorded in curated interaction databases

ARMS2 interacts with ANXA13 (BioGRID) [PMID 33961781]; COL1A1 (IntAct) [PMID 19696174]; COL4A2 (IntAct) [PMID 19696174]; EEF1A2 (BioGRID) [PMID 33961781]; EFR3A (BioGRID) [PMID 33961781]; EMILIN2 (IntAct) [PMID 19696174]; FBLN1 (IntAct) [PMID 19696174]; FN1 (IntAct) [PMID 19696174]; HMCN1 (IntAct) [PMID 19696174]; METTL27 (IntAct) [PMID 19696174]; MICAL1 (BioGRID) [PMID 33961781]; OGDHL (BioGRID) [PMID 33961781]; PRKCA (BioGRID) [PMID 33961781]; PSG11 (IntAct) [PMID 19696174]; PSG9 (IntAct) [PMID 19696174].